Disease: angiomyolipoma
Species: Drosophila melanogaster
Database: Alliance of Genome Resources disease annotations
Description: A cell type benign neoplasm that is primarily located in the kidneys but may be found in the lungs, liver or other organs and is derived from perivascular epithelioid cells.
Identifier: DOID:3314
Synonyms: angiomyolipomas
Parent terms: is a cell type benign neoplasm; is a perivascular epithelioid cell tumor; is a Adipose Tissue Neoplasms
Child terms with annotated genes: hepatic angiomyolipoma (1); kidney angiomyolipoma (1)
Evidence codes: IEA electronic annotation

Associated genes (3):
- gig (gigas): marker via orthology, IEA based on TSC2 (Hsa)
- Ogg1 (8-oxoguanine DNA glycosylase): implicated via orthology, IEA based on OGG1 (Hsa)
- Pten (Phosphatase and tensin homolog): marker via orthology, IEA based on PTEN (Hsa)

Further genes annotated to more specific terms (1):
mTor
